Organism: Mus musculus
Source: miEAA, miRWalk GO mature

microRNAs (4):
mmu-miR-137-3p, mmu-miR-153-3p, mmu-miR-340-5p, mmu-miR-363-3p

microRNA set: GO0060596 mammary placode formation
